GO term: 1-alkyl-2-acetylglycerophosphocholine esterase activity
Species: Canis lupus familiaris
Database: Gene Ontology annotations
Description: Catalysis of the reaction: a 1-O-alkyl-2-acetyl-sn-glycero-3-phosphocholine + H2O = 1-O-alkyl-sn-glycero-3-phosphocholine + acetate + H+.
Identifier: GO:0003847
Synonyms: 1-alkyl-2-acetyl-sn-glycero-3-phosphocholine acetohydrolase activity; 2-acetyl-1-alkylglycerophosphocholine esterase activity
Parent terms: is a carboxylic ester hydrolase activity
Aspect: molecular function
Evidence codes: IBA biological aspect of ancestor; IEA electronic annotation; ISS sequence or structural similarity

Genes annotated directly (4):
- PAFAH1B2 (platelet activating factor acetylhydrolase 1b catalytic subunit 2): enables, IEA; IBA
- PAFAH1B3 (platelet activating factor acetylhydrolase 1b catalytic subunit 3): enables, IEA; IBA
- PAFAH2 (platelet activating factor acetylhydrolase 2): enables, IEA
- PLA2G7 (phospholipase A2 group VII): enables, IEA; ISS; IBA
